Organism: Rattus norvegicus
Source: Alliance of Genome Resources disease annotations
Evidence codes: IAGP association of genotype and phenotype; IEA electronic annotation

Associated genes (2):
- Vangl1 (VANGL planar cell polarity protein 1): implicated via orthology, IEA based on VANGL1 (Hsa)
- Zbtb16 (zinc finger and BTB domain containing 16): implicated, IAGP PMID:27727328

Disease: caudal regression syndrome
A physical disorder that is characterized by impairment of the development of the lower half of the body.
Identifier: DOID:0080700
Synonyms: agenesis of sacrum; caudal dysgenesis syndrome; caudal dysplasia sequence; caudal regression sequence; Hypoplasia of sacrum; Lumbosacral agenesis
Parent terms: is a physical disorder; is a meningocele; is a Multiple Abnormalities
